rhizomelic chondrodysplasia punctate type 4
Homo sapiens, Rat Genome Database disease ontology annotations

A rhizomelic chondrodysplasia punctate that has material basis in homozygous or compound heterozygous mutation in the FAR1 gene on chromosome 11p15, which is required for the conversion of fatty acyl-CoAs to fatty alcohols, causing reduction or complete loss of FAR1 activity result in peroxisomal FAR1 deficiency.

Identifier: DOID:0081243
Synonyms: FATTY ACYL-COA REDUCTASE 1 DEFICIENCY; Peroxisomal Fatty Acyl-CoA Reductase 1 Disorder; PFCRD
Parent terms: is a rhizomelic chondrodysplasia punctata; is a lipid metabolism disorder
Evidence codes: IAGP association of genotype and phenotype

Genes annotated directly (1):
- FAR1 (fatty acyl-CoA reductase 1): IAGP from ClinVar; IAGP from OMIM
